Set: DSIF complex
Species: Homo sapiens
Database: Enrichr library Jensen COMPARTMENTS
Set type: proteins located in a subcellular compartment
Resource: http://compartments.jensenlab.org/

Genes (74):
ADH1A, AEN, AGXT, AICDA, AKR1B10, ALAS2, BRD4, CCNT1, CDC73, CDK12, CDK7, CDK8, CDK9, CDT1, CFAP20, CHD1, CSTF2, CTCF, CTDP1, CTR9, DOT1L, DUSP1, ELL, ELOB, ERCC6,
EXOSC10, GTF2B, HCFC1, HSPA14, HSPA4, HTATSF1, INTS3, IWS1, JAG2, LEO1, LMO2, MED23, MED26, NABP1, NABP2, NELFA, NELFB, NELFCD, NELFE, NKRF, ORC4, PCIF1, PCLAF, PDLIM7, POLR2A,
POLR2B, POLR2C, POLR2E, POLR2G, POLR2I, POLR2M, RN7SK, RNF20, RTF1, SLC31A2, SRRM1, SSRP1, SSU72, SUPT16H, SUPT4H1, SUPT5H, SUPT6H, TBP, TCEA1, TCEA2, TCEA3, TRH, USF1, ZNF512
